GO term: inner plaque of mitotic spindle pole body
Species: Candidozyma auris
Database: Gene Ontology annotations
Description: One of three laminate structures that form the mitotic spindle pole body; the inner plaque is in the nucleus.
Identifier: GO:0061497
Parent terms: is a inner plaque of spindle pole body; part of mitotic spindle pole body
Aspect: cellular component
Evidence codes: IEA electronic annotation

Genes annotated directly (2):
- B9J08_005130: located in, IEA
- B9J08_003220: located in, IEA
